# Glioma

Organism: Mus musculus
Source: miEAA, KEGG mature

microRNAs (216):
mmu-miR-143-3p, mmu-miR-433-3p, mmu-miR-3088-3p, mmu-miR-541-5p, mmu-miR-1896, mmu-miR-126a-5p, mmu-miR-144-3p, mmu-miR-1b-5p, mmu-miR-148b-3p, mmu-miR-3965, mmu-miR-297b-3p, mmu-miR-19b-3p, mmu-miR-466a-3p, mmu-miR-3110-5p, mmu-miR-24-3p, mmu-miR-99b-5p, mmu-miR-3473c, mmu-miR-370-3p, mmu-miR-466d-3p, mmu-miR-1927, mmu-miR-7a-1-3p, mmu-miR-17-5p, mmu-miR-324-3p, mmu-miR-425-5p, mmu-miR-666-3p,
mmu-miR-669f-3p, mmu-miR-466f-5p, mmu-miR-412-3p, mmu-miR-342-3p, mmu-miR-219a-5p, mmu-miR-149-5p, mmu-miR-495-3p, mmu-miR-873a-5p, mmu-miR-466b-3p, mmu-miR-29b-3p, mmu-miR-5116, mmu-miR-3064-5p, mmu-miR-669a-3p, mmu-miR-126a-3p, mmu-miR-384-5p, mmu-miR-181a-5p, mmu-miR-3971, mmu-miR-342-5p, mmu-miR-298-5p, mmu-miR-5127, mmu-miR-369-3p, mmu-miR-129-5p, mmu-miR-224-5p, mmu-miR-1898, mmu-miR-467g,
mmu-miR-463-3p, mmu-miR-486a-5p, mmu-let-7b-5p, mmu-miR-7b-5p, mmu-miR-5101, mmu-miR-378a-3p, mmu-miR-105, mmu-miR-466d-5p, mmu-miR-466f-3p, mmu-miR-451a, mmu-miR-216a-5p, mmu-miR-182-5p, mmu-miR-125b-5p, mmu-miR-15a-5p, mmu-miR-3964, mmu-miR-466k, mmu-miR-292a-5p, mmu-miR-467a-5p, mmu-miR-466m-5p, mmu-miR-882, mmu-miR-142a-3p, mmu-miR-466l-3p, mmu-miR-351-5p, mmu-miR-344d-3p, mmu-miR-878-5p,
mmu-miR-466p-3p, mmu-miR-466e-3p, mmu-miR-199a-3p, mmu-miR-568, mmu-miR-146a-3p, mmu-miR-703, mmu-miR-335-5p, mmu-miR-122-5p, mmu-miR-9-5p, mmu-miR-3065-5p, mmu-miR-377-3p, mmu-miR-29a-3p, mmu-miR-150-5p, mmu-miR-146b-5p, mmu-miR-29b-1-5p, mmu-miR-103-3p, mmu-miR-717, mmu-miR-18a-5p, mmu-miR-10b-5p, mmu-miR-148a-3p, mmu-miR-30a-5p, mmu-miR-344e-3p, mmu-miR-1964-5p, mmu-miR-346-3p, mmu-miR-107-3p,
mmu-miR-466q, mmu-miR-466i-5p, mmu-miR-466n-5p, mmu-miR-20a-5p, mmu-miR-5125, mmu-miR-374b-5p, mmu-miR-499-5p, mmu-miR-590-5p, mmu-miR-365-3p, mmu-miR-208a-5p, mmu-miR-466c-3p, mmu-miR-669a-3-3p, mmu-miR-134-5p, mmu-miR-3085-3p, mmu-miR-208a-3p, mmu-miR-145a-5p, mmu-miR-539-3p, mmu-miR-547-3p, mmu-miR-3470b, mmu-miR-1958, mmu-miR-34b-5p, mmu-miR-362-3p, mmu-miR-297a-5p, mmu-miR-26b-5p, mmu-miR-1191a,
mmu-miR-295-3p, mmu-miR-320-3p, mmu-miR-190a-5p, mmu-miR-486b-5p, mmu-miR-466m-3p, mmu-miR-26a-5p, mmu-miR-3087-3p, mmu-miR-1981-5p, mmu-miR-466h-5p, mmu-miR-301a-3p, mmu-miR-340-5p, mmu-miR-449a-5p, mmu-miR-491-5p, mmu-miR-876-5p, mmu-miR-23a-3p, mmu-miR-758-3p, mmu-miR-335-3p, mmu-miR-692, mmu-miR-3473a, mmu-miR-1192, mmu-miR-136-5p, mmu-miR-21a-5p, mmu-miR-146a-5p, mmu-miR-302b-3p, mmu-miR-7a-2-3p,
mmu-miR-27a-3p, mmu-miR-669m-3p, mmu-miR-669m-5p, mmu-miR-155-5p, mmu-miR-214-3p, mmu-miR-362-5p, mmu-miR-208b-3p, mmu-miR-296-3p, mmu-miR-1971, mmu-miR-291a-3p, mmu-miR-3090-5p, mmu-miR-290a-5p, mmu-miR-466l-5p, mmu-miR-301b-3p, mmu-miR-30d-5p, mmu-miR-3470a, mmu-miR-152-3p, mmu-miR-615-5p, mmu-miR-29c-3p, mmu-miR-466j, mmu-miR-1983, mmu-miR-101a-3p, mmu-miR-31-5p, mmu-miR-345-3p, mmu-miR-294-3p,
mmu-miR-466n-3p, mmu-miR-696, mmu-miR-217-5p, mmu-miR-3086-3p, mmu-miR-133a-3p, mmu-miR-203-3p, mmu-miR-30b-5p, mmu-miR-30e-5p, mmu-miR-185-5p, mmu-miR-329-3p, mmu-miR-195a-5p, mmu-miR-188-5p, mmu-miR-709, mmu-miR-669o-3p, mmu-miR-1897-5p, mmu-miR-128-3p, mmu-miR-410-3p, mmu-miR-291b-3p, mmu-miR-19a-3p, mmu-miR-466o-3p, mmu-miR-467f, mmu-miR-205-5p, mmu-miR-16-5p, mmu-miR-687, mmu-miR-669b-5p,
mmu-miR-138-5p, mmu-miR-381-3p, mmu-miR-741-3p, mmu-miR-302d-3p, mmu-miR-30c-5p, mmu-miR-1a-3p, mmu-miR-2183, mmu-miR-23a-5p, mmu-miR-302a-3p, mmu-miR-34a-5p, mmu-miR-494-3p, mmu-miR-3095-5p, mmu-miR-223-3p, mmu-miR-466i-3p, mmu-miR-344f-3p, mmu-miR-124-3p
